Organism: Mus musculus
Source: Enrichr library ChEA 2022
Set type: target genes near binding peaks of a transcription factor in ChIP experiments
Resource: https://maayanlab.cloud/chea3/

Genes (1490):
Adamtsl1, Ctsb, Sec14l4, Rhobtb2, Cripto, Pla2g2c, Dynlrb1, Otoa, Lgals12, Nedd4l, Pygm, Zbp1, Slc44a4, Ptprq, Kcnip4, Lefty2, Acrbp, Shc2, Muc1, Mycbpap, Ncaph, Glrx, St8sia2, E4f1, Acss1,
Gpr35, Mrgprf, Igsf5, Tshz1, Dcaf7, Fhit, Zbtb3, Mpped1, Rplp0, Dusp8, Akr1b10, Pamr1, D2hgdh, Mt4, Tle3, Klrg1, Mafa, Cacna2d4, Ifit2, Slc45a1, Scrg1, Ubqln2, Cdc42ep1, Thbs2, Nlrp3, Padi6,
Slc35e3, Dcaf11, Ubp1, Coq5, Tcf7l2, Fancc, Oxnad1, Lrrc30, Sgk2, Myh10, Col9a3, Agt, Tgif1, Pgpep1l, Cd83, Csrp3, Galnt14, Adora3, Tnfrsf11b, Megf10, Vnn1, Abcg1, Casp14, Dennd2c, Lrrc15,
Dmrt3, Hook1, Thsd4, Chpf2, Baiap2l2, Slc9a9, Rasal1, Golph3l, Rbpms, Dpf3, Tfpi, Crabp1, Ppp2cb, Slc11a1, Ank3, Fmo1, Ocln, Ankrd55, Ckap4, Pcsk9, Pdgfra, Purb, Nhlh1, Zyg11a, Lama2,
Cimap1d, Cdk5rap1, Sh3rf2, Pkmyt1, Ngdn, Dusp23, Art4, Acox2, Adpgk, Acss3, Rcor2, Usp48, Sulf2, Glrx3, Sap30bp, Nup98, Grb7, Ankrd9, Dyrk1a, Adh7, Scube3, Pdp2, Pbxip1, Hdac9, Ablim1,
Mtmr11, Abhd2, Cabp1, Synpo, Scgb1c1, Dnajb5, Hoxb3, Tdrkh, Kirrel2, Tgm1, Btc, Pnldc1, Tagln, Ak2, Cpn2, Osgin1, C1ql1, Spocd1, Plch1, Asap1, Edil3, Pcgf2, Mmp15, Dmp1, Ctdspl,
Lcn12, Hapln3, Tnnt3, Myl2, Ppp1r16b, Tead1, Ptprr, Btbd17, Olfml1, Csn3, Aco2, Spin4, Aarsd1, Sft2d1, Slc13a2, Hkdc1, Bhlha9, Opn4, Lrpap1, Apbb2, Barx2, Stxbp5, Tmem143, Chit1, Pigk,
Ksr1, Epyc, Rpusd3, Asphd2, Uqcr10, Dclre1c, Pin1, Prss27, Mrpl23, Olfml2b, Ubl4b, Nono, Slc16a12, Fmnl1, Atp6v1g1, Prr15, Lcn2, Stx1a, Dnajc22, Ptpro, Kcnip2, Popdc2, Lefty1, Wdr91, Homer3,
Cdc37, Poc1a, G6pc2, Trim16, Fgd2, Mael, Clca1, Nova1, Parp10, Unc13d, Pdxk, Zkscan3, Tram1, Naaa, Arhgdia, Dpcd, Psors1c2, Mecom, Flrt1, Lgr6, Vapb, Anapc13, Ldb2, Tmem132d, Kank3,
Cd4, Vwc2l, Dapl1, Tmem40, Iglon5, Omp, Phex, Shroom1, Sumo3, Plac8l1, Ctf1, Kif21b, Snupn, Cd247, Hemk2, Aicda, Sh2b2, Fgf6, Rgs18, Ninj1, Tbx18, Gdf5, Tcerg1, Tacr1, Yipf1,
Hgfac, Prkrip1, Ap2a1, Cda, Fech, Sephs2, Pax5, Papss2, Meaf6, Ncald, Slc47a2, Ensa, Cables2, Ergic1, Inpp5j, Prkab2, Thap3, Fsip1, Gal3st4, Dusp5, Cish, Lmtk3, Dpp7, Sgms2, Guca2b,
Dnajc30, Mog, Klrg2, Ttc1, Mthfsd, Plcl1, Pi16, Bcat1, Abcc3, Rhebl1, Agmat, Tmsb4x, Arg1, Smyd1, Scml4, Pla2g2f, Fkbpl, Rab25, Ak1, Rxra, Clcnka, Igf1, Ffar2, Card14, Pdgfd,
Isoc1, Prap1, Cdkn1c, Drc2, Stk40, Sema6c, Tmem87a, Grina, Prss35, Ccdc33, Slc2a9, Gpx2, Erich1, Elmo2, Sh2d5, Ypel5, Mrpl45, Fibcd1, Ndst1, Syt5, Lrig3, Olfm4, Sdk1, Myh3, Vamp8,
Slc41a3, Rps27l, Hspa2, Ppp2r5a, Maf, Tnfaip8l1, Onecut2, Tmem72, Timm10, Egfl8, Hspb7, Fdxr, Tagln2, Inpp4a, Pabpc1l, Runx1, Csf3, Il4i1, Ptgis, Tekt3, Calcrl, Cpa1, Dao, Rhobtb1, Kcne1,
Aoc2, Slc35d1, Smad4, Tm2d3, Actr1a, Plekhg6, Tm6sf1, Plag1, Eda2r, Cand2, Parp4, Scn8a, Donson, Il20rb, Cnr2, Hapln4, Crlf3, Eya2, Rnf5, Mbd3, Rnd1, Ppp1r3b, Pbx1, Prkaca, Clip3,
Papolb, Synpo2, Il2rb, Rin3, Six1, Pygb, P2rx7, Gtpbp2, Gna12, Gjc3, Slc17a4, Parm1, Gdf10, Cdh10, Mkks, Igfbp4, Fgf2, Ephx4, Hunk, Plcxd1, Vangl1, Sema3a, Ryk, Nap1l3, Numb,
Dnajc28, Phf20, Kcng4, Errfi1, Adrm1, Higd1c, Cntfr, Faim2, Hoxb13, Mobp, Cdk5r2, Zswim4, Slc1a7, Ncs1, Rogdi, Slc6a19, Fads1, Slc2a5, Fryl, Lad1, Hsf5, Fgl1, Brwd1, Bfsp2, Akna,
Dtx1, Mpeg1, Rab5b, Tnnt2, Six4, Tmem233, Wfs1, Pan2, Elf2, Lrrtm2, Fam161a, Vdr, Uvrag, Tspyl4, Susd5, Pkdcc, Sox4, Ankmy1, Fam193a, Ddost, Slc25a19, Cer1, Ndufs5, Tap2, Scn1b,
Bmp7, Stx16, Kif27, B3gnt3, Lrrc32, Tmem210, Orm1, Fhl3, Khdrbs1, Fads6, Tac4, Adamtsl2, Capn5, Vcam1, Cps1, Samd4b, Katnb1, Dlc1, Nsg2, Kdm2b, Krt15, Stt3a, Gad1, Ccdc81, Mas1,
Ambn, Glo1, Prodh2, Il22ra1, Mamstr, Trappc9, Aktip, Srp14, Vcan, Bmp5, Ip6k3, Sdk2, Plekha7, Pax9, Lrrn3, Stox2, Lmf1, Usp2, Sox5, Osbp, Fbxo43, Arhgap15, Fstl1, Fgfrl1, Dmpk,
Kif26a, Hoxa2, C1qtnf3, Nuak1, Mrps31, Ms4a10, Dusp15, Clstn3, Wfikkn2, Adamts15, Psmc3, Iqch, Nav3, Otub2, Lgals3bp, Chd6, Layn, Foxa3, Aff3, Mical1, Aire, Actg2, Hsd17b14, Mier2, Mid1,
Cyp17a1, Hydin, Arhgef4, Tmem18, Celsr1, Hltf, Dolpp1, Gabra6, Igfbp3, Wfdc11, Nmt1, Slc29a4, Trim45, Asph, Pwp1, Ccl2, Dapk1, Psen2, Ift70b, Osr1, Oas2, Adcy2, Sh2d3c, Anxa6, Gpr142,
Psmg2, Stip1, Ano7, Fbn1, Spag7, Rbm15, Enho, Efhd1, Svep1, Xcl1, Mrpl38, Accs, Fgfr2, Lmcd1, Tubg2, Mb, Actr1b, Tnfsf15, Zap70, Rab44, Ppbp, Cherp, Phyhip, Hvcn1, St6galnac5,
C1qtnf6, Slc46a1, Gpr158, Tslp, Erc2, Rp1l1, Rhbdf2, Fpgs, Glp1r, Lrrc4c, Capn3, Pcgf5, Dcun1d4, Cep164, Mybpc1, Fam53b, Slc26a3, Crispld2, Tmem39b, Dok2, S1pr5, Zswim1, Cplx3, Slc7a6, Tmem116,
Lrch4, Nlrp6, Bbx, Adamts18, Eddm3b, Cdc42bpg, Sack1d, Kcnh2, Dhcr7, Sftpc, Pex10, Net1, Bag3, Ppp1r14b, Proz, Wdr38, Prdm9, Hsd11b2, Dkk4, Gna13, Clnk, Tmem218, Ppox, Nipal3, Prf1,
Gripap1, Rfx1, Ifna13, Sertad4, Glcci1, Sesn1, Efhd2, Rgs9, Sytl2, Tgm3, Cntn3, Slc30a10, Slc5a10, Pcbd1, Gdf7, Edn1, Cdh3, Cxcl13, Pias4, Slc25a42, Endog, Mcoln2, Sun2, Dcaf4, Cnn1,
Elovl6, Trim31, Mmp17, Cdc25b, Bcl2l14, Cadps2, Gstt1, Gfral, Tlr5, Lifr, Pipox, Tjap1, Khdrbs2, Slc46a3, Sh3bp1, Chrm5, Cwc22, Dmrt1, Cpa6, Abca7, Pde4dip, C1qa, Klhdc8a, Pnma1, Otud5,
Prss8, Cldn11, Sfpq, Ppwd1, Acsf3, Dpys, Gfod1, Armcx6, Clec11a, Tmem207, Kcnv2, Snai1, Ddr1, Ppm1k, Hoxa4, Slc25a10, Idh3a, Abcb8, Polr2d, Pcsk6, C1qtnf9, Ankhd1, Ttll11, Dgkg, Ghrh,
Anxa11, Thbs4, Fgf1, Mrpl37, Camk2a, Hoxc4, Arhgap25, Nmu, Klhdc7b, Mall, Rorc, Abtb2, Trex1, Vstm2l, Lrrc8d, Padi4, Stbd1, Ttc39a, Samd5, Slc10a4, Wdr48, Plekhb2, Cyth4, Rapgef4, Musk,
Col2a1, Orai3, Etfa, Tmem63a, Ccni, Spef1, Col9a1, Aifm3, Rec8, Camta1, Pdpn, Epha8, Dpf1, C1qb, Cblc, Prickle1, Evi5l, Fabp12, Phldb1, Habp2, Figla, Ednra, Celf5, Csnk1d, Gal,
Brf1, Oit3, Ttc34, Mapkapk5, Tm4sf1, Prrx2, Dnajc27, Nlk, Suclg2, Trim11, Papln, Zdhhc22, Lmnb2, Acaca, Slc15a5, Efcab9, Mvp, Psma7, Adamts4, Cxcr1, Col1a2, Myl7, Slc38a8, Mvd, Ccdc141,
Fkbp14, Cpa5, Apol6, Eml2, Rab17, Lrrc47, Dpp4, Chd2, Cttnbp2nl, Kctd1, Coq7, Engase, Ermap, Uxs1, Psapl1, Tnmd, Rps6ka5, Ext2, Tbx6, Col18a1, Pcdhgc5, Nfe2l1, Rgs14, Cpa4, Dcc,
Zw10, Fkbp5, Crybb1, Wnt9a, Ctcfl, Galr2, Galns, Prdm16, Fibin, Dhrsx, Tnni1, Fbxo17, Khsrp, Acyp1, Gipc3, Gclc, Ccdc24, Cd33, Sprr2b, Casr, Dctn4, Hpgds, Ccne1, Abi3bp, Gk2,
Lrrc18, Tnnt1, Anxa1, Tlr9, Tshz2, Akap1, Gfra3, Ntn5, Smpd1, Sulf1, Clcn7, Tspan31, Mlh3, Ucn2, Eppk1, Nfam1, Gpatch3, Hnrnpc, Tle2, Il17rd, Utf1, Smug1, Klhdc4, Scara3, Mrpl49,
Leprot, Copb2, Cnp, Nppc, Bbs1, Fmn1, Prrg2, Tom1, Asrgl1, Slit1, Plxdc1, Krt82, Rapgef1, Spo11, Top1mt, Lipg, Bsn, Tcf20, Nr1i3, Aipl1, Tmprss6, Exoc1, Tal2, Dpy19l3, Krt13, Ark2c,
Grifin, Ptk2, Ercc1, Timp3, Rps13, Syt13, Pars2, Fbxo15, Hoxb6, Tcf15, Nf2, Plaur, St6galnac4, Ttc23l, Clmn, Gli2, Kcnq4, Prkar2a, Il16, Cbx8, Cops4, Rasgef1a, Gsn, Dok7, Tmem204,
Ttc22, Nkx3-2, Acr, Col16a1, Dst, Ccdc121, Rps6ka2, Gstm4, Fem1a, Sla, Gja8, Klk11, Gnaz, Padi2, Pcdh10, Itga9, Ptger4, Sra1, Foxn1, Marveld3, Atp2a1, Ankrd35, Csrnp1, Traf3, Rassf4,
Macrod1, Eid2b, Ambp, Drc5, Ccnd1, Leo1, Nkd1, Srbd1, Erp27, Map6d1, Dusp6, Ctsw, Gpr137c, Shisa7, Mcf2l, Lysmd4, Cldn14, Lhx5, Rasgef1b, Cacna1i, Grik3, Phlda1, Asb17, Zscan20, Dpysl3,
Chrna4, Zmym1, Lztr1, Opa3, Pde6d, Ap1m2, Pom121, Raet1e, Cmya5, Hoxc9, Trim55, Rspo4, Magi2, Psmc1, Rtp2, Mro, Lck, Traf4, Apool, Xpo1, Gna15, Mgat5b, Btla, Creb5, Hesx1,
Hephl1, Rassf10, Nek6, Arhgap27, Tbc1d5, Cdh15, Fam186b, Abr, Pax2, Astl, Tspan32, Ttyh3, Dlgap1, Ccr6, Trim44, Cmklr1, Sez6l, Runx2, Cpz, Myog, Nrbf2, Hoxb5, Naaladl1, Vim, Gpr4,
Trim25, Cxcl3, Pls3, Cpt1c, Csrp1, Pramel12, Nfia, Get4, Myh7, Stard5, Hspa1b, Gbgt1, Cit, Pknox1, Cbx7, Hdac11, U2af1l4, Smoc1, Pacsin2, Oxtr, Ptp4a3, Celf3, Atg4d, Sh3pxd2a, Pmepa1,
Elmo1, Foxs1, Nr0b2, Casq1, Actr6, Cyp2u1, Fbp2, Pef1, Ints1, Snrk, Flad1, Kctd7, Ldlrad2, Sack1a, Cd164l2, Rab37, Cox6a2, Zic3, Angpt4, Scgb3a1, Tmcc3, Serpine1, Ralgps1, Vmac, Chga,
Rrp7a, Elavl4, Ihh, Ly6g5c, Nr2c2, Postn, Mef2c, Sncb, Boll, Mif, Hoxc8, Bmp8b, Fhad1, Pdap1, Mmachc, Ankrd1, Gabarapl2, Sox9, Nr3c2, R3hdml, Ogg1, Il2, Lmod1, Galnt9, Pear1,
Shb, Ptprf, Ggt5, Eml1, Pgam2, Six3, Cdh22, Prm1, Csf2rb, Yy1, Ccdc102a, Six6, Npepps, Pgap1, Pgf, Eif2ak3, Nosip, Stk33, Mtch1, Upf1, Ccl5, Rasa4, Asb4, Cmbl, Hapln1,
Slc2a8, Gde1, Etv1, Bptf, Prlh, Gimap8, Gria1, Thy1, Gab2, Rimklb, Gpr84, Il17a, Sp2, Gsta2, Mon1b, Tmem100, R3hdm2, Cyfip2, Scn4b, Aspg, B3gnt7, Sgce, Ccrl2, Obscn, Pik3c2b,
Cpvl, Brsk2, Pole2, Tpcn1, Dkkl1, Gipc2, Tarbp1, Tmem168, Crybg3, Pip5kl1, Ppp1r12a, Bcas3, Incenp, Sel1l, Brpf3, Gpx3, Creb3l2, Cnot3, Egf, Il12b, Rbm27, Tnfaip8l3, Gsx2, Tle6, Xrcc5,
Dusp1, Trem1, Krtap12-1, Fancl, Rtn4rl2, Muc20, Trps1, Kdm4b, Myo1e, Mmp16, Rxfp1, Mphosph8, Nrp2, Lect2, Apobec2, Pabpn1, Lsp1, Tspan10, Prmt1, Khdrbs3, Tiam2, Tmem179, Cacna2d2, Cdc34, Boc,
Stmn4, Dbx1, Atp6v0e2, Agxt, Pde6h, Zeb1, Igfbp5, Il17b, Extl1, Snx21, Slit3, Lep, Ptk7, Ppfia4, Mfrp, Ttn, Lgals3, Mr1, F7, Rps26, Ikbke, Nek2, Vtcn1, Eif3m, Sgk1,
Ypel2, Pink1, Cdk2ap2, Scamp2, Slc2a7, Cope, Abi3, Mical2, Mfap3, Epn3, Syt3, Elk1, Cd276, Gemin6, Mylk4, Anp32e, Btbd9, Wdr24, Sack1c, Cul4b, Calm3, Parp3, Lrfn3, Phf19, Rad51ap1,
Srprb, Mfsd2b, St6galnac1, Gfra2, Ivns1abp, Gfra4, Flrt3, Ankrd53, Esrrg, Gkn1, Hoxc6, Lix1l, Fgf8, Fbxl16, Ptgds, Drc4, Card9, Traf2, Ascl4, Gipr, Plekho2, Rspo3, Nkain1, Htr6, Agap2,
Plin3, Myh6, Llph, Mgat4a, Arc, Hcrtr2, Cib4, Ip6k1, Cubn, Aknad1, Kctd19, Wdr35, Rhbdl3, Igfbpl1, Ppef2, Grm4, Mboat4, Pitpnb, Snx18, Peg3, Cldn22, Tnn, Laptm5, Mpnd, Cacna1g,
Slc39a3, Nts, Gpr18, Ptk6, Phc2, Hoxb2, Kdm4a, Ctdsp2, Nav1, Rpap3, Meis1, Asb2, Spsb1, Hand1, Svopl, Ifi44, Itpk1, Csrnp2, Dbh, Dgkd, Grhl3, Pde1c, Cox19, Chrna3, Ttpal,
Runx1t1, Prkd1, Aldh3a2, Fgf10, Nfic, Tppp3, Cbln3, Il1r2, Aco1, Kcnj11, Tstd1, Fbn2, Tinagl1, Aldh3b2, Rnasel, Zdhhc9, Tram1l1, Cyth3, Lamc2, Cplx4, Qrfp, Nr1h4, Heyl, Cuedc1, Enc1,
Btbd3, Cyp11a1, Stat5b, Dpp3, Scara5, Mrpl36, Rpl10, Limk2, Dtx4, Kynu, Tubb3, Nek3, Slc5a11, Lxn, Pdcd1, Nherf4, Uros, Slc37a1, Ccr7, Ofd1, Foxn3, Slc44a2, Dhrs7c, Zc4h2, Acy3,
Nnmt, Rdh12, Inmt, F2rl2, Bcar3, Plcb2, Sema4a, Cx3cr1, Ptgs1, Frem1, Eepd1, Tmbim6, Mocs2, Nfatc2ip, Sat2, Atxn2, Kif5a, Rspo1, Ppp1r3f, Oprd1, Sdcbp2, Smagp, Il1rl1, Lta, Syt2,
Ncf4, Gzmm, Vgll4, Ldlrad1, Adamts16, Serpinf1, Rbx1, Map1lc3b, Lgals4, Il18, Il3ra, Smarcd1, Zfhx2, Ptgfrn, Pstpip1, Cimap1c, Tekt5, Sesn2, Tmem220, Dnajb8, Tmem132c, Myo1h, Tceanc, Shisa4, Chrm2,
Oas3, Top2b, Ccna2, Plch2, Armcx2, Strada, Lasp1, Tmem151b, Aqp7, Bid, Ccdc61, Ermn, Capn12, Cyth2, Adamts9, Six2, Pla2g2a, Katnal2, Fbxo8, Lfng, Actc1, Lrsam1, Ibsp, Rnaseh1, Ptges,
Cetn3, Kalrn, Mbnl2, Tmem154, Ank2, Pld1, Rasgrf2, Perp, Fcho1, Arrdc5, Itga7, Pdcd1lg2, Gpc3, Wdfy2, Serpinb7, Rbm4, Sipa1l2, Peli3, Hmgn5, A1cf, Rpia, Lpar4, Igbp1, Tmem108, Uprt,
Lypd2, Pop5, Crybb3, Tmed1, H6pd, Htr1d, Map3k3, Ppargc1a, Kcng1, Cd96, Pard3, Cd37, Il1rapl1, Ncoa2, Bpgm, Morn3, Sdhaf1, Sla2, Ppp1r3a, Qtrt1, C1rl, Tor2a, Rinl, Tspan1, Il19,
Catsper3, Slc16a5, C1qtnf1, Gja5, Cep152, Hbp1, Ccdc80, Rhoh, Gtpbp1, Colq, Ppm1h, Dnm2, Ankrd54

Set: PBX 27287812 Chip-Seq EMBYONIC-LIMB Mouse
Study: PMID:27287812
